microRNA set: Pigm
Species: Mus musculus
Database: miEAA, miRTarBase mature

microRNAs (5):
- mmu-miR-1195
- mmu-miR-1962
- mmu-miR-26a-5p
- mmu-miR-3089-5p
- mmu-miR-485-5p
